# RAX2 (retina and anterior neural fold homeobox 2)

Organism: Homo sapiens
Source: ChEA3 tissue library, liver
Content: genes co-expressed with the factor in samples of this tissue

Co-expressed genes (300):
RP1-308E4.1, RP11-2H8.4, RP11-567O18.1, RP4-633I8.3, BLACE, NDUFA3P3, CA6, RP4-635A23.4, PABPC1P1, RP5-1073F15.1, ZSCAN22, RP11-667M19.1, RPL36AP29, RP11-814E24.1, AC083855.5, RP4-728D4.3, CAMKMT, RP1-241P17.7, KCNJ1, RP4-631H13.4, CENPUP2, RP11-1109M24.7, LAMTOR3P2, RP11-142L1.3, RP11-423E7.1,
ANKRD12, RP5-1041C10.3, MARK2P10, PDSS1P2, AC117490.2, FAM90A12, RP11-586E1.1, RP11-629O1.3, RP1-62D2.4, B3GNTL1P1, RP11-361M10.3, KCNJ6, IL22, RP11-29O13.1, RP11-603J24.7, RP11-43D4.2, UQCRBP2, RP11-544M22.3, AC012306.2, OR10AH1P, KLF3P2, AC000111.4, AE000661.36, UBTFL3, RP3-343K2.4,
FAM166AP2, DEFT1P2, RPS15AP10, PDCL3P3, CTC-412M14.5, C2CD3, SCAI, RP11-532L16.1, CDKL3, RP4-630J13.1, MB, RP11-108B14.1, NDUFB4P6, UBTFL6, RPL7L1P1, RP11-58A11.2, MYL2, RBMX2, RP11-15E18.5, PLA2G4D, CDC42P1, OR7E94P, AC096775.2, RGR, RP13-685P2.8,
RP11-252I14.1, RPL21P119, RP5-827A12.2, MYOZ2, CTC-412M14.6, AC092580.1, PHB1P19, RP11-452D2.1, BMS1P9, TTC34, SDCBPP1, EFCAB9, RP11-575G13.3, VDAC3P1, RP11-80N2.2, RP11-10I6.2, ZNF37A, SLC35G5, CCT4P2, RP4-593M8.1, RP11-271C24.3, BMS1P13, RP11-156G14.6, LRRC37A5P, RP11-1264N5.1,
RGPD1, VENTXP2, ARID4B, LDHAL6A, MTATP6P25, RP1-217P22.2, AL355480.3, TRAV35, RP11-231P20.5, AC006335.11, CSRP3, NHP2P1, MTND3P25, ARL17B, OPRM1, AC008264.4, CACNA1G, TSPAN19, AC007040.11, TMC2, MYCBPAP, AC255093.2, AC007347.1, RPS3AP54, RP11-693N9.2,
RSBN1L, RP11-451F14.1, MLANA, PPP5D1P, RP4-796I17.5, RPL12P29, NME9, IGHVII-28-2, HNRNPA1P22, AC092641.2, NUCLEOLINP1, POU5F2, SNRPEP5, RPL9P30, EEF1A1P1, GJD4, SSX13P, RP11-617J18.1, H2AZP6, ZNF774, PIGCP2, PMCHL2, RP11-57C19.6, FOSL1P1, RPL39P18,
RP3-393P12.1, TMEM174, RP11-357G3.2, ABCC6P2, RP11-831F12.3, TACR2, RPS7P1, RPL3P11, MYH7, FAM186A, PCSK7, ARPC3P1, RP11-178C3.6, RP11-401N16.2, NANOGNB, BMS1P17, RP11-290L1.4, AHI1, RP11-161N3.3, CHRM5, ARL14EP, UPF3AP3, MYBPC3, CTC-344H19.6, RP11-1060J15.5,
CNGB1, RP11-974F13.1, IQCF3, TMEM78, CTA-276O3.4, RP11-349G13.1, RP11-386I23.1, AC138744.2, ATP8A2P2, RP11-20L24.1, HNRNPA1P5, RP11-187C18.4, ATP6V0E1P1, CYP46A1, TCHP, CTD-2372A4.1, TAF3, RP11-974F13.5, RP11-1G11.2, CLDN8, CCDC169, CYP4F30P, TMEM236, YBX1P9, XIRP1,
SYNPO2L, SYCP3, GLB1L3, RPSAP37, NPHS2, STYXL2, LRCH3, RP11-347C18.4, RP11-46B11.2, RPL31P58, CCDC144BP, CCT6B, LSM3P5, RP3-405J10.2, MTRFR, MCM8, RP11-157K17.5, AC004076.7, THADA, USP8, SUPV3L1, IL20, RP11-749H20.3, NPAP1, CHRNB4,
IGIP, PRM3, FOXD4L5, AC004019.10, AP002962.1, UNGP1, EZH1, DDHD1, CHP2, RP11-380G5.3, RP11-482L11.1, SMYD1, GVQW1, FAM133B, ZNF471, C8orf34, CPLX4, PATE4, IZUMO1, AC094019.4, KRT26, AP000769.1, IFT22, ST13P15, TIGD1,
NR2E1, PRDM14, MTRF1LP1, RP11-391L3.5, CCDC144A, ACP7, RP11-571F15.3, RP11-123J14.4, SREK1, RP11-453N18.1, DUTP6, CKM, PROX2, DENND4A, ANKRD26, ADAM32, ZNF835, IGKV1D-12, FGF13, FTH1P24, SRL, NPM1P30, RP11-15B17.2, ZNF37BP, RP11-90O23.1,
EBLN2, AC005776.1, TRA2B, HDX, LHFPL5, RP11-16E23.4, YAF2, CLEC3A, EGFEM1P, RP11-428G5.7, RP1-168P16.3, ZNF233, SLC14A2, CYP4F8, LDHAL6CP, PDZD9, ADGB, PAPOLG, AGO3, CIBAR2, RP11-184I16.3, TVP23A, RP11-631M6.3, CCDC122, BMS1P11
